Disease: hereditary spastic paraplegia 78
Species: Drosophila melanogaster
Database: Alliance of Genome Resources disease annotations
Description: A hereditary spastic paraplegia characterized predominantly by spasticity and muscle weakness of the lower limbs that has material basis in homozygous or compound heterozygous mutation in the ATP13A2 gene on chromosome 1p36.13.
Identifier: DOID:0112348
Synonyms: AUTOSOMAL RECESSIVE SPASTIC PARAPLEGIA TYPE 78; spastic paraplegia 78 autosomal recessive; SPG78
Parent terms: is a autosomal recessive disease; is a hereditary spastic paraplegia
Evidence codes: IEA electronic annotation

Associated genes (1):
- anne (anne boleyn): implicated via orthology, IEA based on ATP13A2 (Hsa)
